Relations of Homo sapiens CGB7 in MSigDB transcription factor motif sets, through Pathway Commons

CGB7 has its expression controlled by EGR1; EGR2; EGR3; SMAD4.